Organism: Rattus norvegicus
Source: Gene Ontology annotations
Aspect: biological process
Evidence codes: IDA direct assay; ISO sequence orthology; NAS non-traceable author statement

Genes annotated directly (3):
- Ar (androgen receptor): involved in, IDA PMID:20392832
- Gabrb3 (gamma-aminobutyric acid type A receptor subunit beta 3): acts upstream of or within, ISO
- Scamp4 (secretory carrier membrane protein 4): involved in, NAS PMID:11295240

Further genes annotated to more specific terms (56):
- Ube2q1 (ubiquitin conjugating enzyme E2 Q1)
- Tacr1 (tachykinin receptor 1)
- Tgm4 (transglutaminase 4)
- P2rx1 (purinergic receptor P2X 1)
- Trpc2 (transient receptor potential cation channel subfamily C member 2)
- Drd1 (dopamine receptor D1)
- Klk14 (kallikrein related-peptidase 14)
- Th (tyrosine hydroxylase)
- Npas1 (neuronal PAS domain protein 1)
- Avp (arginine vasopressin)
- Pten (phosphatase and tensin homolog)
- Brinp1 (BMP/retinoic acid inducible neural specific 1)
- Gal (galanin and GMAP prepropeptide)
- Cyp11a1 (cytochrome P450, family 11, subfamily a, polypeptide 1)
- Prl (prolactin)
- Fuom (fucose mutarotase)
- Xndc1n (XRCC1 N-terminal domain containing 1, N-terminal like)
- Fev (FEV transcription factor, ETS family member)
- Gnaq (G protein subunit alpha q)
- Aplp2 (amyloid beta precursor like protein 2)
- Avpr1a (arginine vasopressin receptor 1A)
- App (amyloid beta precursor protein)
- Kalrn (kalirin, RhoGEF kinase)
- Dbh (dopamine beta-hydroxylase)
- Dmrta1 (DMRT-like family A1)
- Acvr2a (activin A receptor type 2A)
- Zfx (zinc finger protein X-linked)
- Pgr (progesterone receptor)
- Oxtr (oxytocin receptor)
- Mbd2 (methyl-CpG binding domain protein 2)
- Crebrf (CREB3 regulatory factor)
- Npas3 (neuronal PAS domain protein 3)
- Drd5 (dopamine receptor D5)
- Grn (granulin precursor)
- Serpine2 (serpin family E member 2)
- Ppp1r1b (protein phosphatase 1, regulatory (inhibitor) subunit 1B)
- Hcn1 (hyperpolarization-activated cyclic nucleotide-gated potassium channel 1)
- Oprm1 (opioid receptor, mu 1)
- Ncoa2 (nuclear receptor coactivator 2)
- Nhlh2 (nescient helix loop helix 2)
- Nr3c1 (nuclear receptor subfamily 3, group C, member 1)
- Hexb (hexosaminidase subunit beta)
- Crhbp (corticotropin releasing hormone binding protein)
- Serpina5 (serpin family A member 5)
- Oxt (oxytocin/neurophysin I prepropeptide)
- Mapk8ip2 (mitogen-activated protein kinase 8 interacting protein 2)
- Grin1 (glutamate ionotropic receptor NMDA type subunit 1)
- Oprk1 (opioid receptor, kappa 1)
- Dnm3 (dynamin 3)
- Slc6a4 (solute carrier family 6 member 4)
- Ncoa1 (nuclear receptor coactivator 1)
- Ppp1r9b (protein phosphatase 1, regulatory subunit 9B)
- Ddo (D-aspartate oxidase)
- Thrb (thyroid hormone receptor beta)
- Abat (4-aminobutyrate aminotransferase)
- Thra (thyroid hormone receptor alpha)

GO term: reproductive behavior
The specific behavior of an organism that is associated with reproduction.
Identifier: GO:0019098
Synonyms: reproductive behavior in a multicellular organism; reproductive behaviour
Parent terms: is a behavior; is a multicellular organismal reproductive process
Child terms with annotated genes: mating behavior (41); parental behavior (22)
